Gene set: Odontogenic myxoma
Species: Homo sapiens
Database: Enrichr library Rare Diseases AutoRIF ARCHS4 Predictions
Set type: genes associated with a disease
Resource: https://amp.pharm.mssm.edu/geneshot/

Genes (200):
ABCC1, ABCD1, ACIN1, ACTN4, ACTR2, ADAM9, AKT1, AKT1S1, ANAPC2, ANKRD52, ANO6, ANXA6, AP1B1, APH1A, APLP2, APP, ARHGAP31, ARHGEF11, ARHGEF2, ATRN, ATXN2L, ATXN7L3, B4GALT5, BAG6, BLTP2,
CALR, CAPNS1, CARM1, CCAR2, CCDC71, CD81, CDC42BPB, CDC50A, CENPB, CHMP4B, CHPF2, CIC, CLCN7, CLPTM1, CLTC, CMTR1, COPG1, CTNNA1, CTSD, CTSZ, CYFIP1, DDB1, DHX38, DLST, DNAJC5,
ECE1, EHD4, EIF4G1, EIF4H, ERF, EXOC7, FAM120A, FAM168B, FBRS, FLII, FLNA, FURIN, GAA, GAK, GALNT2, GANAB, GATAD2A, GBF1, GNA12, GNAI2, GNB1, GNB2, GNS, GPR107, GRINA,
GRN, GTF3C1, HDLBP, HIRA, HNRNPL, HNRNPUL1, HTT, HUWE1, IGF2R, INPPL1, ISY1-RAB43, KDM5C, KHNYN, KHSRP, KLF16, LAMP1, LASP1, LRP10, LRRC59, LSS, MAN2B1, MAPKAP1, MAPKAPK2, MGAT1, MGAT4B,
MINK1, MMP14, MOGS, MYH9, MYO9B, NACC1, NDST1, NEK6, NELFB, NFE2L1, NFKB2, NIBAN2, NOMO1, NOP9, NUCB1, OGFR, P4HB, PACSIN2, PBX2, PHRF1, PI4K2A, PICALM, PKM, PLEKHM2, PLXNB2,
PLXND1, PNPLA6, PPP1R9B, PPP6R1, PRKCSH, PRPF19, PRPF8, PRRC2A, PSAP, PTPN11, RAB35, RAB5C, RAD23B, RAPGEF1, RRBP1, SART1, SBF1, SBNO2, SCAF1, SDF4, SEC61A1, SENP3, SEPTIN9, SH3BP5L, SLC16A3,
SLC39A7, SLC4A2, SMG5, SPSB1, SPTBN1, SQSTM1, SRC, SREBF2, SRXN1, SUPT6H, SURF4, SZRD1, TAOK2, TBC1D9B, TFE3, TGFBR2, TGOLN2, TIMP2, TLN1, TM9SF3, TM9SF4, TMBIM1, TMEM127, TMEM63B, TNFRSF10B,
TNIP1, TNS3, TPD52L2, TPM4, TRAF7, TRAPPC10, TRIM25, TRIO, TRIP12, TTYH3, U2AF2, UBE2Z, UPF1, USF2, USP12, USP19, USP5, VCP, WDR1, WDR81, XAB2, YKT6, ZC3H7B, ZDHHC5, ZFP91
